Organism: Caenorhabditis elegans
Source: WormEnrichr library GO Biological Process GeneRIF
Set type: genes linked to the term through PubMed papers that mention both

Genes (20):
- atfs-1 (Stress activated transcription factor atfs-1)
- bec-1 (Beclin homolog)
- cdf-2 (Cation efflux protein cytoplasmic domain-containing protein)
- ced-1 (Cell death abnormality protein 1)
- ctn-1 (Alpha-catulin)
- dys-1 (Dystrophin;Dystrophin-1)
- egl-4 (cGMP-dependent protein kinase;cGMP-dependent protein kinase egl-4)
- haf-4 (ABC-type antigen peptide transporter)
- haf-9 (ABC-type antigen peptide transporter)
- hcp-4 (HoloCentric chromosome binding Protein)
- jamp-1 (JNK1/MAPK8-associated membrane protein homolog)
- laat-1 (Lysosomal amino acid transporter 1)
- mrp-5 (Multidrug resistance-associated protein 5)
- npp-20 (Protein SEC13 homolog)
- ocr-2 (Ion transport domain-containing protein)
- pept-1 (Peptide transporter family 1)
- pst-1 (Adenosine 3'-phospho 5'-phosphosulfate transporter 1)
- slo-1 (BK channel;Calcium-activated potassium channel slo-1)
- srp-2 (Serpin domain-containing protein)
- tat-1 (Phospholipid-transporting ATPase tat-1)

Set: cytosolic transport (GO:0016482)
